# ZNF789 (zinc finger protein 789)

Organism: Homo sapiens
Source: ChEA3, GTEx co-expression library
Content: the 300 genes whose expression follows the factor's most closely across GTEx samples

Co-expressed genes (300):
EME2 PNN TUBGCP6 SPPL2B LENG8 PABPN1 CDK5RAP3 RHOT2 OSGEP AFG3L1P ANAPC2 SFI1 PRKRIP1 CIRBP INTS6L CCDC57 NSUN5P1 DMAP1 LINC01089 POGZ THOC1 SNRNP70 ZNF334 CDRT4 SH2B1
TSC2 RAD51-AS1 GIGYF1 ZNF226 ATG4B CCDC183-AS1 HAUS5 HPS4 RNF139-DT SYNE4 ZNF875 TRMT2A TARBP1 STX16 THUMPD3-AS1 ZNF606 KHDC4 ZNF692 FCSK ZFYVE27 PIDD1 WDR33 EDC4 PILRB GOLGA8A
LUC7L3 ZNF767P PSMA3-AS1 ZNF518A ANKZF1 HDAC6 RBM4B SETD4 FZR1 DDX17 NAA40 CATSPER2 SFPQ ZNF793 CXXC1 CHTF18 FAAP100 ZRANB2 MELTF-AS1 AP1G2 CDAN1 ZNF439 ILF3 RBM5 HNRNPA3
MUTYH PPP1R3E DPH7 CCNL2 TCERG1 ZNF814 AP4B1 DMTF1 AGAP6 SNAPC4 DDX56 FAAH AKAP8L EWSR1 SRSF5 ZNF782 MCM3AP-AS1 SF1 CAPN10-DT L3MBTL1 CLK2 TIA1 NISCH ZNF335 ZNF133
TRIM52 SZT2 LUC7L RBCK1 METTL3 MC1R MTF2 FLVCR1 NKTR PRPF3 ZMYM6 MFSD8 RBM26 GAK RTEL1 GOLGA2P5 TMEM147-AS1 SEC31B POLR1HASP MIR4453HG ERCC3 TMEM259 PAN3 TSC1 SLX4
CRAMP1 C2CD5 CSTF3 MAMDC4 MSH5 ZNF182 SPG7 CDK3 MRNIP MATCAP1 KMT5B CCDC183 CEP164 BRAT1 RCAN3 FAM153CP ZNF75A RBM25 DGCR8 ZNF140 FUS ZNF596 COPS7B ATP13A1 DDX39B
ABCC10 C10orf95-AS1 BRF1 UNK IQCC CCDC191 BRD2 ZNF587 ZNF207 TRIM66 CEP295 TEKTIP1 PAXIP1-DT LIG1 QSOX2 MED23 PNISR S100PBP SRSF11 FBXL6 HMGN1 CEP95 INTS11 ZNF525 MZF1
CEP43 ANKS3 LEMD2 OGFOD2 RBM39 HINFP CENPT CBFA2T2 OFD1 CNOT3 MTERF4 MTMR4 NDUFA6-DT CROCCP3 RSRP1 CCDC24 ACBD6 RPL32P3 GTF3C5 APBB3 ZNF493 PRPF39 ARFGAP1 IDUA CPSF1
HNRNPA2B1 TMEM175 ZNF248 RIC3 CUL9 WBP1 RALGPS1 RING1 CABIN1 PPWD1 RUSF1 PAN2 ADCK5 CCNT2 ZNF638 SCNN1D SYMPK E4F1 ZSCAN9 CPSF6 RBM10 CLUHP3 SMPD4 NEIL1 PRANCR
ZMIZ2 SGSM3 RHEB MORN1 PCYOX1L PPIP5K1 ZNF76 ING5 PAXBP1 TELO2 CLASRP ATXN2L POMT1 MAPK8IP3 ACD PWWP2A CPSF7 EDRF1 KMT5C PPP6R2 SRSF1 RAD9A ZNF589 ZNF862 SECISBP2
PRPF38B ZNF44 TARBP2 UPF3A RBM6 C2orf15 FANCG WDR27 MAU2 CROCCP2 DOP1A COQ4 CDCA3 DFFB NUMA1 ZNF83 ZNF252P-AS1 HNRNPH1 UBN2 ENDOV WDR73 PLXNA3 PCGF3 CNOT9 STK11IP
NFATC2IP CFAP44 LAS1L AMT C20orf204 ZNF607 USP48 DNASE1 ALG13 AHI1 IFT172 CLHC1 STAG3L5P CIC SPIRE2 LINC00174 SMARCD1 ZNF513 NOL4L GRIPAP1 XRCC3 CEP57 IP6K2 EXTL3-AS1 HCN3
